# Increased Bone Strength MP:0004149

Organism: Mus musculus
Source: Enrichr library MGI Mammalian Phenotype Level 4 2024
Set type: genes associated with a phenotype
Resource: http://www.informatics.jax.org/

Genes (12):
Adipoq, Ager, Bglap, Cav1, Esr2, Frzb, Lrp4, Mir188, Notum, Sost, Spns2, THUMPD3-AS1
